Organism: Homo sapiens
Source: Probes & Drugs

Targets (20):
- SUGE: biochemical pActivity 8.22
- BLA LAT-2: biochemical pActivity 8.22
- PBPC: inhibitor
- PBPB: inhibitor; covalent
- BLA: substrate, inhibitor; covalent
- MRCA: cellular pActivity 5.48
- FTSI: inhibitor; drug target
- IMPA1 (inositol monophosphatase 1): biochemical pActivity 8.4
- MRCB: inhibitor; drug target
- ESR1 (estrogen receptor 1): biochemical pActivity 4.08
- DACA: inhibitor; drug target
- PONA: inhibitor; covalent
- BLAPER-2: biochemical pActivity 5.7
- BLAMOX-1: inhibitor; covalent
- AMPC: biochemical pActivity 7.22
- DACC: inhibitor; drug target
- BLAACC-4: biochemical pActivity 7.5
- BLAOXA-160: inhibitor; covalent
- MRDA: inhibitor; drug target
- DACB: inhibitor; drug target

Compound: AZTREONAM
